Disease: neonatal period electroclinical syndrome
Species: Mus musculus
Database: Alliance of Genome Resources disease annotations
Description: An electroclinical syndrome with onset in the neonatal period less than 44 weeks of gestational age.
Identifier: DOID:0050702
Parent terms: is a electroclinical syndrome
Child terms with annotated genes: early infantile epileptic encephalopathy (123); benign neonatal seizures (3); early myoclonic encephalopathy (1)
Evidence codes: IEA electronic annotation

Associated genes (1):
- Fars2 (phenylalanine-tRNA synthetase 2, mitochondrial): implicated via orthology, IEA based on FARS2 (Hsa), PheRS-m (Dme)

Further genes annotated to more specific terms (124):
4933405O20Rik, Aars1, Actl6b, Adam22, Alg13, Ap3b2, Arhgef9, Arv1, Arx, Atp1a2, Cacna1a, Cacna1e, Cad, Cdk19, Cdk5rap3, Cdk8, Cdkl5, Cnpy3, Cplx1, Cux2, Cyfip2, Dalrd3, Ddrgk1, Dennd5a, Dmxl2,
Dnm1, Dnm2, Dnm3, Dock7, Eef1a1, Eef1a2, Fgf10, Fgf11, Fgf12, Fgf13, Fgf16, Fgf22, Fgf3, Fgf5, Fgf6, Fgf7, Frrs1l, Gabbr2, Gabra1, Gabra2, Gabra5, Gabrb1, Gabrb3, Gabrg2, Gad1,
Gls, Gls2, Gnao1, Got2, Grin2b, Grin2d, Guf1, Hap1, Hcn1, Hnrnpu, Idh3a, Idh3b, Idh3g, Itpa, Kcna2, Kcnb1, Kcnq2, Kcnq3, Kcnq4, Kcnq5, Kcnt1, Kcnt2, Mdh1, Mdh2, Necap1,
Neurod2, Ntrk2, Pacs2, Pars2, Phactr1, Piga, Pigb, Pigp, Pigq, Plcb1, Pnkp, Rars2, Rhobtb1, Rhobtb2, Rnf13, Scn10a, Scn11a, Scn1a, Scn1b, Scn2a, Scn3a, Scn4a, Scn5a, Scn7a, Scn8a,
Scn9a, Sik1, Slc12a5, Slc13a5, Slc1a2, Slc25a12, Slc25a22, Slc35a2, Smc1a, Sptan1, St3gal3, Stxbp1, Stxbp2, Synj1, Szt2, Tbc1d24, Trak1, Trak2, Uba5, Ufsp2, Ugdh, Ugp2, Wwox, Ywhag
